Organism: Homo sapiens
Source: ChEA3, GTEx co-expression library
Content: the 300 genes whose expression follows the factor's most closely across GTEx samples

Co-expressed genes (300):
SH3BP1, DGKA, DTX2, NAGK, MTA2, DBNL, TMEM154, TTLL12, DAPP1, TCF20, CRYBG1, GNA15, SIRT7, KDM2A, SBDS, ARF6, ENPP4, ZNF296, FBXO46, REEP4, RCOR1, RAP2B, CCDC137, PTBP3, DEF6,
NOD2, CASP2, MROH6, EDAR, ZNF212, ACAP2, MARK2, MAPK13, SYTL1, NBEAL2, TPRXL, TLE3, PAQR7, ZDHHC13, RCC2, LPAR5, IQANK1, ARHGAP27, PRR14L, CSK, ATF6B, FAM117B, E2F2, PGM2, CAPZA1,
PRDM1, ZNF185, RCE1, NUP50, CRLF3, TTC22, TMEM40, DENND2D, KDM2B, TMEM79, ANKRD13D, N4BP1, DCAF15, JARID2, RWDD1, GID8, EPHA1, RNF44, RALGPS2, ARPC2, LTB4R, TONSL, CRYBG2, CDCA4, GRHL3,
ZNF276, HES2, EVPL, NELFA, RNF40, ZNF430, RHEB, XXYLT1, CLCA2, KLF15, MAB21L4, SH3GL1, TOP6BL, NMU, SP1, NECAP2, APOBEC3C, TYSND1, RHOV, PLEKHN1, AMMECR1, LY6D, DUSP11, CEP250, RARG,
CSTF2, DSG1-AS1, PPP4C, SOX15, RABGGTA, PLAGL2, PROM2, CORO2A, PLPBP, EVPLL, VAV3, SUFU, CSNK1G1, NUAK2, RMI2, PPP4R1, LINC00649, CLMB, ANAPC7, ESPL1, ZNF707, MPZL3, CCDC120, S100A14, UNC119,
ABTB3, PTK6, GPR87, SMAGP, RAB38, ZNF431, CAPN1, SBDSP1, TM9SF4, TBC1D10A, HOXA1, CCDC88C, ATP11B, CHMP1A, AQP3, GM2A, CUL9, PABPC1, FANCG, FAM110A, LYPD3, OSTF1, A2ML1, ATXN7L1, DEPDC5,
THOC3, PLD2, MOCS1, GNAI3, RAET1E, ZNF675, PPL, KDM5A, LIMCH1, PLEKHM1, COX11, NIPAL2, ZBTB47, PAIP1, RELCH, MTMR3, SERPINB13, MACROH2A1, RAB25, KLHL17, DSG3, ADCY7, S100A16, CRABP2, CD200R1,
C6orf132, PHLDB3, TMOD3, TET2, LINS1, LIG1, NFU1, GNB2, SAMD9, CALML3, TP53AIP1, TRIM14, CHTF18, TDP1, BARX2, LAD1, IL1RN, RPL28, DUS2, CDK12, PYM1, MEAK7, G6PD, USH1G, MIR205HG,
CSTA, GDPD3, KRT13, VPS9D1-AS1, FNIP2, FAM135A, NLRP2, TBX6, EZH2, GRN, LTB4R2, PCNX3, HDAC3, SACK1H, RETREG3, LSP1, PARK7, SRPK1, DNAJC19, TRAPPC14, TMEM184A, TACSTD2, TACC3, TMPRSS11BNL, MPDZ,
RNPEP, RAD9A, CAPNS2, GRHL1, NCCRP1, DSC2, DCTN6, MINK1, TMEM254, ZNF101, ZDHHC5, CDCP1, TUT7, RAB35, SCEL, PTPN7, VPS37B, TMPRSS11A, MTMR1, FANCA, STK35, ENDOU, KRT15, VSIG10L, ANKRD13A,
PKP3, N4BP3, RHOQ, EMC2, TSPO, CIMAP2, NADSYN1, AATBC, LINC02178, IVL, TMPRSS11GP, CARD14, DCLRE1C, RFWD3, SLC12A6, GJB5, SPINK5, SELENOK, S100A11, SPPL3, TCAF2, GSDMC, ZBTB7C, LINC00958, SYNPO,
B3GNT8, UBN1, CLCC1, HCAR2, SERPINB2, SMIM20, TCHP, FABP5, CNOT6, SULT2B1, MTF1, MGST3, CCDC97, SUDS3, VPS4B, YIPF6, TMPRSS11F, ASCL2, SACK1A, ZNF860, YWHAZ, EFNA4, RHCG, KLK11, ZNF516

Transcription factor: TRERF1 (transcriptional regulating factor 1)
